Organism: Homo sapiens
Source: Enrichr library Rare Diseases AutoRIF ARCHS4 Predictions
Set type: genes associated with a disease
Resource: https://amp.pharm.mssm.edu/geneshot/

Genes (200):
ABHD17AP3, AC004453.8, AC006011.4, AC006386.1, AC007283.4, AC012005.1, AC022210.2, AC091304.1, AC097713.5, AC108039.3, ACTC1, ADGRG1, ADM2, AGGF1, AHSP, ALAD, AMIGO3, ANK1, AQP8, ARAF, ATP13A4, ATP5IF1, BEND2, BLVRB, BPI,
BRD9, C16orf89, CA2, CAMP, CASP16P, CAT, CAV3, CD24, CEACAM8, CENPU, CEP85L, CLEC2D, CMAS, COL9A3, CTD-2031P19.4, CTD-2182N23.1, CTD-2410N18.1, CYCSP45, DEFA1, DEFA1B, DEFA3, DEFA4, DGKK, DRC2, E2F4,
EPB42, EPOR, ERMAP, FAM117A, FAM178B, FAM89A, FBXO7, FCGBP, FECH, FHIT, FOXE1, FUZ, FXN, GATA1, GFI1B, GFM2, GNLY, GS1-184P14.2, GSDMD, GYPA, GYPC, HBA1, HBB, HBD, HBM,
HBQ1, HEMGN, HIGD1A, HLA-DOB, HMBS, HNRNPA3P5, IFIT1B, INPP5J, IP6K3, ITGA2B, ITGB2, IYD, JOSD1, KCNH2, KCNJ16, KEL, KLF1, LEO1, LSM10, LYL1, MCTP2, MFSD2B, MINPP1, MMP8, MPP1,
MT1XP1, MTX2, NARF, NFE2, NMNAT3, NXPE4, ORAI1, OSBP2, PADI4, PAX8, PDSS2, PGLYRP1, PGP, PIGQ, PKHD1L1, PKLR, PMF1, POLE2, POLR1F, PRG3, PRPF18, PRR5, PSKH1, RAC1P5, RAMP1,
RCL1, RFESD, RFFL, RHCE, RIPOR3, RNASE3, RP11-129B9.1, RP11-274E7.2, RP11-318C24.1, RP11-346D6.4, RP11-366I13.3, RP11-401E9.3, RP11-462L8.2, RP11-477G18.2, RP11-483G21.3, RP11-529H20.3, RP11-543P15.1, RP11-761N21.2, RP3-370M22.8, RP4-796I17.5, RP5-882O7.1, RPL10AP6, RPL10P14, RPL12P13, RPL15P18,
RPL23AP19, RPL23AP34, RPL31P1, RPL32P33, RPL38P4, RPL41P5, RPL7AP14, RPS26P6, RPS2P55, RPS6KA1, RSPH9, S1PR5, SF3B2, SHOC2, SLC23A3, SLC25A38, SLC26A3, SLC26A4, SLC26A7, SLC39A3, SLC40A1, SLC5A5, SLFN14, SNRPGP2, SNX20,
SPTA1, SPTB, STRADB, TAL1, TBPL1, TFAP2E, TFR2, TFRC, THOC1, TMEM234, TPO, TRIM10, TRIP4, TSHR, TSPO2, TXNL1, UBE2G2, UBE2L4, UBE2V1, UROD, VASH2, VDAC2P2, VDAC3, XK, YJU2

Gene set: Telencephalic leukoencephalopathy
